# PMC5840674-ol-15-04-5517.nxml--ZNF148 ZNF148

Organism: Homo sapiens
Source: Enrichr library Rummagene transcription factors
Set type: gene sets mined from supplementary tables of open-access papers
Resource: https://rummagene.com/

Genes (10):
- ING3 (inhibitor of growth family member 3)
- ASPH (aspartate beta-hydroxylase)
- GSC (goosecoid homeobox)
- SPTBN1 (spectrin beta, non-erythrocytic 1)
- CDK6 (cyclin dependent kinase 6)
- MAPRE1 (microtubule associated protein RP/EB family member 1)
- PRRX1 (paired related homeobox 1)
- SMAD5 (SMAD family member 5)
- TLN2 (talin 2)
- EPHA3 (EPH receptor A3)

Study: PMC5840674
